# 12689942-Table1

Organism: Homo sapiens
Source: Harmonizome dataset GeneSigDB Published Gene Signatures
Set type: PubMedID
Association: gene-PubMedID associations by PubMedID of publication reporting gene signature
Measurement: association by data aggregation

Genes (17):
- ACTN1 (actinin alpha 1)
- BARX2 (BARX homeobox 2)
- BCL7A (BAF chromatin remodeling complex subunit BCL7A)
- BIRC3 (baculoviral IAP repeat containing 3)
- CD5 (CD5 molecule)
- CDC16 (cell division cycle 16)
- DEDD (death effector domain containing)
- FJX1 (four-jointed box kinase 1)
- HCK (HCK proto-oncogene, Src family tyrosine kinase)
- ITGAX (integrin subunit alpha X)
- LCP2 (lymphocyte cytosolic protein 2)
- LYN (LYN proto-oncogene, Src family tyrosine kinase)
- RASSF2 (Ras association domain family member 2)
- SELP (selectin P)
- STAT4 (signal transducer and activator of transcription 4)
- TRAF1 (TNF receptor associated factor 1)
- UBE2L3 (ubiquitin conjugating enzyme E2 L3)

Study: PMID:12689942
Link: http://genesigdb.org/genesigdb/signaturedetail.jsp?signatureId=12689942-Table1
